MPO Gene-Phenotype Associations
Organism: Mus musculus (genes given as human orthologs)
Source: Harmonizome
observed phenotypes of transgenic mice collected from mouse phenotyping studies

## absent petrosal ganglion
absence of the lower group of sensory neuron cell bodies associated with the glossopharyngeal nerve (Mammalian Phenotype Ontology, MP_0001086)
Genes: CHRD, EYA1

## aortic arch coarctation
a congenital focal constriction of the aortic arch (Mammalian Phenotype Ontology, MP_0010526)
Genes: CHD7, FOXC1, FOXC2

## decreased sebocyte cell number
fewer than expected number of the highly specialized, sebum-producing epithelial cells of the sebaceous glands that release their content by rupture of the cell membrane and cellular degradation (Mammalian Phenotype Ontology, MP_0013379)
Genes: HR

## abnormal enterocyte differentiation
abnormal formation of the epithelial cells that have an apical plasma membrane folded into microvilli to provide ample surface for the absorption of nutrients from the intestinal lumen (Mammalian Phenotype Ontology, MP_0010159)
Genes: TLR4

## decreased left ventricle diastolic pressure
decrease in the pressure in the left ventricle between heart beats when the heart is relaxed (Mammalian Phenotype Ontology, MP_0003821)
Genes: MYH6, TRPV1

## absent nk t cells
absence of the distinct lineage of T cells expressing natural killer cell markers and having T cell receptors characterized by the usage of a restricted repertoire of variable region gene segments (Mammalian Phenotype Ontology, MP_0008041)
Genes: LYST, SH2D1A, TBX21

## decreased b-1b cell number
Genes: ATP11C, BLNK, IKZF1, TLR8, ZEB1

## absent vestibulocochlear nerve
absence of the composite sensory nerve innervating the receptor cells of the membranous labyrinth (Mammalian Phenotype Ontology, MP_0004715)
Genes: HOXA1

## abnormal pancreatic endocrine progenitor cell proliferation
anomaly in the ability of a pancreatic endocrine progenitor cell population to undergo expansion by cell division (Mammalian Phenotype Ontology, MP_0011908)
Genes: INSM1

## abnormal t-helper 17 cell differentiation
atypical production of or inability to produce the CD4-positive, alpha-beta T cells with the phenotype RORgamma-t-positive that produces IL-17 (Mammalian Phenotype Ontology, MP_0010221)
Genes: ACKR4, MAP4K3, UNC93B1

## increased macrophage derived foam cell number
greater than normal number of a type of macrophage containing lipids in small vacuoles and typically seen in atherolosclerotic lesions, as well as other conditions (Mammalian Phenotype Ontology, MP_0004778)
Genes: ABCG1, ADGRF5, LDLR, NPC1, PLA2G15, SMPD1

## long mandible
increased length of the lower bony framework of the mouth where the inferior teeth are held (Mammalian Phenotype Ontology, MP_0004593)
Genes: FBN1

## pituitary gland peliosis
presence of cyst-like blood-filled lakes or cavities (extravasated erythrocytes not contained in capillaries) within the pituitary gland; commonly found in hyperplastic and adenomatous pituitary glands (Mammalian Phenotype Ontology, MP_0013333)
Genes: DRD2

## esophagus stenosis
Genes: GLI2, IFT172

## absent gallbladder
A developmental defect in which the gallbladder fails to form. (Human Phenotype Ontology, HP_0011467)
Genes: HES1, HLX, ONECUT1

## absent anterior definitive endoderm
absence of the mesendoderm which first migrates from the node and which gives rise to the gut (Mammalian Phenotype Ontology, MP_0013185)
Genes: CNBP, CRIPTO

## ovary hyperplasia
overdevelopment or increased size, usually due an increased number of cells in the ovary (Mammalian Phenotype Ontology, MP_0001128)
Genes: CHST8, KIT, MCM9, PCYT1B, TIAL1

## abnormal neural crest cell apoptosis
change in the timing or the number of neural crest cells undergoing programmed cell death (Mammalian Phenotype Ontology, MP_0009844)
Genes: EFNB2, FGF8, FOXI3, OVOL2, SOX10

## increased organ of corti supporting cell number
increased number of the highly differentiated epithelial cells with distinctive morphological features which surround the hair cells in the organ of Corti (Mammalian Phenotype Ontology, MP_0004498)
Genes: CDKN1B

## iodide oxidation defect
thyroid defect in oxidation and organification of iodide (Mammalian Phenotype Ontology, MP_0003501)
Genes: TSHR

## delayed caudal neuropore closure
a delay in the joining together of the neural folds of the caudal opening of the neural tube (Mammalian Phenotype Ontology, MP_0012709)
Genes: ZIC2

## abnormal mitotic spindle assembly checkpoint
an anomaly in the process that normally prevents inaccurate segregation of chromosome by inhibiting cell-cycle progression in response to a signal generated by mitotic spindle damage or by chromosomes that have not attached to microtubules (Mammalian Phenotype Ontology, MP_0009762)
Genes: BUB1, BUB1B, LMNA, MAD1L1, MAD2L1, TPX2

## decreased mitochondria number
fewer than normal number of the cellular organelles responsible for energy production (Mammalian Phenotype Ontology, MP_0011629)
Genes: SESN2, TLR2

## abnormal ependyma motile cilium physiology
any functional anomaly of the tiny, motile hair-like projections from the epithelial cells that line the ventricles in the brain and the central canal of the spinal cord, which beat in concert and to move cerebrospinal fluid around the central nervous system (Mammalian Phenotype Ontology, MP_0011068)
Genes: ARL6, IFT38, DNAAF2, DNAAF4, EFHC1, HYDIN

## abnormal subthalamic nucleus morphology
any structural anomaly of the lens-shaped nucleus located in the ventral part of the subthalamus on the inner aspect of the internal capsule that is concerned with the integration of somatic motor function (Mammalian Phenotype Ontology, MP_0000835)
Genes: HTT

## increased mammary adenoacanthoma incidence
higher than normal incidence of malignant tumors in which some cells have undergone squamous metaplasia in the mammary gland (Mammalian Phenotype Ontology, MP_0006422)
Genes: PTEN

## thyroid hypoplasia
Developmental hypoplasia of the thyroid gland. (Human Phenotype Ontology, HP_0005990)
Genes: CHRD, FBLN1, THRA

## sebaceous gland hypoplasia
underdevelopment and decreased size of the sebum secreting glands of the hair shaft, usually due to a decrease in the number of cells (Mammalian Phenotype Ontology, MP_0013193)
Genes: GATA5, LMNA, SCD

## absent platelets
lack of non-nucleated cells found in the blood and involved in blood coagulation (Mammalian Phenotype Ontology, MP_0003714)
Genes: MEIS1, NFE2

## increased medulloblastoma incidence
greater than the expected number of a solid, cancerous tumor originating in the cerebellum of the brain and of primitive neuroectodermal origin, occurring in a specific population in a given time period (Mammalian Phenotype Ontology, MP_0006283)
Genes: CXCR6, LIG4, PTCH1, TP53

